inositol-polyphosphate 5-phosphatase activity
Canis lupus familiaris, Gene Ontology annotations

Catalysis of the reactions: D-myo-inositol 1,4,5-trisphosphate + H2O = myo-inositol 1,4-bisphosphate + phosphate, and 1D-myo-inositol 1,3,4,5-tetrakisphosphate + H2O = 1D-myo-inositol 1,3,4-trisphosphate + phosphate.

Identifier: GO:0004445
Parent terms: is a inositol trisphosphate phosphatase activity
Child terms with annotated genes: inositol-1,4,5-trisphosphate 5-phosphatase activity (3); inositol-1,3,4,5-tetrakisphosphate 5-phosphatase activity (1)
Aspect: molecular function
Evidence codes: IBA biological aspect of ancestor; IDA direct assay; IEA electronic annotation

Genes annotated directly (2):
- INPP5A (inositol polyphosphate-5-phosphatase A): enables, IDA PMID:8198557; IEA; IBA
- INPPL1 (inositol polyphosphate phosphatase like 1): enables, IBA; IEA

Genes annotated directly: enables, IEA (6):
INPP5D, INPP5B, INPP5K, INPP5J, OCRL, INPP5E

Further genes annotated to more specific terms (1):
SYNJ2
